# polytene chromosome

Organism: Homo sapiens
Source: Harmonizome dataset COMPARTMENTS Text-mining Protein Localization Evidence Scores
Set type: cellular component
Association: protein-cellular component associations from automated text-mining of biomedical literature
Measurement: association by text-mining

A type of chromosome in a polyploid cell, formed when multiple copies of homologous chromosomes are aligned side by side to give a giant chromosome in which distinct chromosome bands are readily visible. (Gene Ontology, GO_0005700)

Genes (168):
HSPA4, JPT1, HMGB3, SMARCA2, RING1, H3-3B, H3-3A, H3-7, LGALS4, HNRNPDL, XDH, HNRNPC, SMARCA4, CHD1, KIFBP, EPC1, RPL8, ECEL1, SP140, SUPT6H, ZKSCAN3, GHDC, OTUB1, HOXA9, CBX5,
PIWIL1, PLPPR4, RPL18A, CFDP1, LIN54, NOTUM, ENY2, TADA2B, MED30, ZMYM3, HPGDS, RPL19, HSPB8, H4C14, H4C15, H4C8, H4C9, H4C3, H4C2, H4C1, H4C6, H4C5, H4C4, H4C12, H4C11,
H4C13, H4C16, CHD7, SUPT5H, CHD3, RPL12, SBF1, NOTCH1, E2F7, HNRNPA1, CDK12, SUPT4H1, MSL2, HMGN1, GTF2F1, AGO2, ARG2, PGD, CACTIN, GNAT2, SURF6, LAX1, PPP1CA, WAPL, LRRC25,
MED26, LIN9, TRRAP, SMARCA1, MMP10, NCAPD3, POLR2G, RREB1, CDK13, GLRA2, DEAF1, BLOC1S2, H2AC18, H2AC19, H2AC20, ZFR, SULT4A1, ZAN, LRWD1, SPIB, MRPL49, PLAGL2, TADA2A, CIAPIN1, BTAF1,
KDM2B, TBPL1, ERCC2, PSMD7, RPL27A, RPS11, CHRNA1, APRT, CHRNE, RBM14, MSL3, IGHV3-9, RPS3A, MYB, GLB1, RPS20, H2AZ2, TCERG1, RNF34, SRCAP, OGT, TAF1L, GLYATL1, SNW1, CCNK,
HDAC9, OVGP1, BAZ2A, TTF1, RPS9, MGAM, STIL, TOP1, RPL36, TGS1, MED13, CNGB1, DAZ2, DAZ1, EDNRB, ZNF79, FOXN1, ADH4, NDUFA5, FXYD5, UBE2G1, TFPI, RPS18P12, SLC8A2, RHOA,
RPS18, CENPB, RPL29, RPS13, LSP1, ADH1B, DNAI1, HTN3, SSRP1, YBX1, BTK, HDLBP, BMI1, TAF1, OGA, HLCS, CFI, EED
